Organism: Homo sapiens
Source: DisGeNET, curated associations
Class: Pathologic Function

Associated genes (42):
- SPP1 (secreted phosphoprotein 1): score 0.50; CTD; 2 papers
- GALNT3 (polypeptide N-acetylgalactosaminyltransferase 3): score 0.43; CTD; 1 papers
- FGF23 (fibroblast growth factor 23): score 0.32; CTD; 1 papers
- AHSG (alpha 2-HS glycoprotein): score 0.31; CTD; 1 papers
- ALPL (alkaline phosphatase, biomineralization associated): score 0.30; CTD; 1 papers
- BGLAP (bone gamma-carboxyglutamate protein): score 0.30; CTD; 1 papers
- C6 (complement C6): score 0.30; CTD; 1 papers
- CASP3 (caspase 3): score 0.30; CTD; 1 papers
- COL1A1 (collagen type I alpha 1 chain): score 0.30; CTD; 1 papers
- DMD (dystrophin): score 0.30; CTD; 1 papers
- EPO (erythropoietin): score 0.30; CTD; 1 papers
- FCGR1A (Fc gamma receptor Ia): score 0.30; CTD; 1 papers
- IL1B (interleukin 1 beta): score 0.30; CTD; 1 papers
- IL18 (interleukin 18): score 0.30; CTD; 1 papers
- ITGB1 (integrin subunit beta 1): score 0.30; CTD; 1 papers
- ITGB2 (integrin subunit beta 2): score 0.30; CTD; 1 papers
- JAK2 (Janus kinase 2): score 0.30; CTD; 1 papers
- LCN2 (lipocalin 2): score 0.30; CTD; 1 papers
- LSP1 (lymphocyte specific protein 1): score 0.30; CTD; 1 papers
- MMP2 (matrix metallopeptidase 2): score 0.30; CTD; 2 papers
- MMP9 (matrix metallopeptidase 9): score 0.30; CTD; 2 papers
- NOTCH1 (notch receptor 1): score 0.30; CTD; 1 papers
- PDGFB (platelet derived growth factor subunit B): score 0.30; CTD; 1 papers
- PDGFRB (platelet derived growth factor receptor beta): score 0.30; CTD; 1 papers
- POMC (proopiomelanocortin): score 0.30; CTD; 1 papers
- PTPN6 (protein tyrosine phosphatase non-receptor type 6): score 0.30; CTD; 1 papers
- CCL2 (C-C motif chemokine ligand 2): score 0.30; CTD; 2 papers
- SLC20A2 (solute carrier family 20 member 2): score 0.30; CTD; 1 papers
- SNAI2 (snail family transcriptional repressor 2): score 0.30; CTD; 1 papers
- SPN (sialophorin): score 0.30; CTD; 1 papers
- TGFB1 (transforming growth factor beta 1): score 0.30; CTD; 1 papers
- TIMP1 (TIMP metallopeptidase inhibitor 1): score 0.30; CTD; 1 papers
- TIMP2 (TIMP metallopeptidase inhibitor 2): score 0.30; CTD; 1 papers
- TP53 (tumor protein p53): score 0.30; CTD; 1 papers
- XPR1 (xenotropic and polytropic retrovirus receptor 1): score 0.30; CTD; 1 papers
- SLC22A6 (solute carrier family 22 member 6): score 0.30; CTD; 1 papers
- KL (klotho): score 0.30; CTD; 1 papers
- LY86 (lymphocyte antigen 86): score 0.30; CTD; 1 papers
- RIPK3 (receptor interacting serine/threonine kinase 3): score 0.30; CTD; 1 papers
- PYCARD (PYD and CARD domain containing): score 0.30; CTD; 1 papers
- CTC1 (CST telomere replication complex component 1): score 0.30; CTD; 1 papers
- COL18A1 (collagen type XVIII alpha 1 chain): score 0.30; CTD; 1 papers

Disease: Calcinosis
UMLS: C0006663
